# L-glutamate import

Organism: Homo sapiens
Source: Harmonizome dataset GO Biological Process Annotations 2023
Set type: biological process
Association: gene-biological process associations from curated gene annotations
Measurement: association by literature curation

The directed movement of L-glutamate, the L-enantiomer of the anion of 2-aminopentanedioic acid, into a cell or organelle. (Gene Ontology, GO_0051938)

Genes (16):
ARL6IP5, PRAF2, SLC17A6, SLC17A7, SLC17A8, SLC1A1, SLC1A2, SLC1A3, SLC1A4, SLC1A6, SLC1A7, SLC25A12, SLC25A13, SLC25A18, SLC25A22, SLC7A11

Link: http://amigo.geneontology.org/amigo/term/GO_0051938
